Compound: Tyr-D-Ala-Gly-Trp-NMeNle-Asp-Phe-NH2
Species: Homo sapiens
Database: Probes & Drugs

Targets (4):
- OPRM1 (opioid receptor mu 1): biochemical pActivity 6.33; cellular pActivity 7.41
- CCKAR (cholecystokinin A receptor): cellular pActivity 5.29
- CCKBR (cholecystokinin B receptor): cellular pActivity 8.79
- OPRD1 (opioid receptor delta 1): biochemical pActivity 7.18; cellular pActivity 7.61
